# Enterocyte, Duodenum

Organism: Homo sapiens
Source: CellMarker 2.0
Tissue: Duodenum
Condition: normal

Marker genes (1):
- FABP2 (fatty acid binding protein 2): experiment (PMID 33278341)

Cell Ontology: CL:0000584
Papers: Mapping development of the human intestinal niche at single cell resolution. Cell stem cell 2020 (PMID 33278341)
